# TDGF1

Organism: Homo sapiens
Source: Harmonizome dataset Pathway Commons Protein-Protein Interactions
Set type: interacting protein
Association: protein-protein associations from low-throughput or high-throughput protein-protein interaction data
Measurement: association by data aggregation

teratocarcinoma-derived growth factor 1. This gene encodes an epidermal growth factor-related protein that contains a cripto, FRL-1, and cryptic domain. The encoded protein is an extracellular, membrane-bound signaling protein that plays an essential role in embryonic development and tumor growth. Mutations in this gene are associated with forebrain defects. Pseudogenes of this gene are found on chromosomes 2, 3, 6, 8, 19 and X. Alternate splicing results in multiple transcript variants. [provided by RefSeq, Mar 2010] (NCBI Entrez Gene Database, 6997)

Genes (25):
ACVR1B ACVR1C ANG AP2S1 BAG6 BLK CER1 COPS6 FARSA FBLN1 FGR FYN GDF9 GPC1 HCK LCK LEFTY1 LEFTY2 LRIF1 LYN RIF1 SMAD2 SMAD3 SRC YES1

Link: http://www.ncbi.nlm.nih.gov/gene/6997
